# hypertrophic cardiomyopathy 4

Organism: Mus musculus
Source: Alliance of Genome Resources disease annotations
Evidence codes: IEA electronic annotation; TAS traceable author statement

A familial hypertrophic cardiomyopathy that has material basis in heterozygous, homozygous, or compound heterozygous mutation in the gene encoding cardiac myosin-binding protein C (MYBPC3) on chromosome 11p11.

Associated genes (1):
- Mybpc3 (myosin binding protein C, cardiac): implicated, TAS (Mybpc3<tm2.1Lcrr>) PMID:22465693; TAS (Tg(Myh6-Mybpc3*)24Rbns) PMID:10532952; TAS (Mybpc3<tm1Jse>) PMID:10545522; 5 more | implicated via orthology, IEA based on MYBPC3 (Hsa)

Identifier: DOID:0110310
Synonyms: CMH4; familial hypertrophic cardiomyopathy 4
Parent terms: is a familial hypertrophic cardiomyopathy
